# IPO5

Organism: Homo sapiens
Source: miEAA, NPInter precursor

microRNAs (2):
hsa-mir-1296, hsa-mir-222
